Disease: congenital heart disease
Species: Drosophila melanogaster
Database: Alliance of Genome Resources disease annotations
Description: A physical disorder that is characterized by problems with the heart's structure that are present at birth.
Identifier: DOID:1682
Synonyms: congenital anomaly of cardiovascular system; congenital anomaly of heart; CONGENITAL HEART ANOMALIES; congenital heart defect; congenital heart defects; Heart Abnormalities
Parent terms: is a physical disorder; is a heart disease; is a Cardiovascular Abnormalities; is a Developmental Disease
Child terms with annotated genes: arrhythmogenic right ventricular cardiomyopathy (13); Barth syndrome (2); visceral heterotaxy (29); hydrolethalus syndrome (2); coarctation of the aorta (18); cardiofaciocutaneous syndrome (3); Simpson-Golabi-Behmel syndrome type 1 (1); Ohdo syndrome (2); Holt-Oram syndrome (2); 3MC syndrome 3 (4); dextro-looped transposition of the great arteries (13); impaired intellectual development and distinctive facial features with or without cardiac defects (1); Li-Takada-Miyake syndrome (1); tricuspid atresia (1); aortic valve disease 1 (1); Larsen-like syndrome B3GAT3 type (1); Kleefstra syndrome (3); congenital heart defects, hamartomas of tongue, and polysyndactyly (1); cleft palate, cardiac defects, and intellectual disability (1); pancreatic hypoplasia-diabetes-congenital heart disease syndrome (1); X-linked cardiac valvular dysplasia (1); TARP syndrome (2); CHIME syndrome (1); congenital heart defects, dysmorphic facial features, and intellectual developmental disorder (1); patent ductus arteriosus (12); Ebstein anomaly (1); Noonan syndrome with multiple lentigines (3); Marfan syndrome (11); VACTERL association (9); heart septal defect (54); long QT syndrome (12); Noonan syndrome (23); Turner syndrome (1); Wolff-Parkinson-White syndrome (5); scimitar syndrome (2); Isolated Noncompaction of the Ventricular Myocardium (8); 22q11 Deletion Syndrome (30); Congenital Heart Defects, X-Linked (1); Cardiac Valvular Dysplasia (2); Congenital Heart Defects, Multiple Types (1); Alagille syndrome (2); dextrocardia (17); hypoplastic left heart syndrome (7)
Evidence codes: IEA electronic annotation

Associated genes (103):
- Abl (Abl tyrosine kinase): implicated via orthology, IEA based on ABL1 (Hsa)
- Ac76E (Adenylyl cyclase 76E): implicated via orthology, IEA based on adcy2a (Dre)
- ACXA (Adenylyl cyclase X A): implicated via orthology, IEA based on adcy2a (Dre)
- ACXB (Adenylyl cyclase X B): implicated via orthology, IEA based on adcy2a (Dre)
- ACXC (Adenylyl cyclase X C): implicated via orthology, IEA based on adcy2a (Dre)
- ACXD (Adenylyl cyclase X D): implicated via orthology, IEA based on adcy2a (Dre)
- ACXE (Adenylyl cyclase X E): implicated via orthology, IEA based on adcy2a (Dre)
- apolpp (apolipophorin): implicated, CEA (P{GD3156}unspecified) PMID:33006316
- ash2 (absent, small, or homeotic discs 2): implicated, CEA (P{TRiP.HMC05816}unspecified) PMID:39417277
- Axn (Axin): implicated via orthology, IEA based on axin2 (Dre)
- Bhmt (Betaine-homocysteine S-methyltransferase): implicated via orthology, IEA based on BHMT2 (Hsa)
- bi (bifid): implicated via orthology, IEA based on tbx2a (Dre), tbx2b (Dre); IEA based on TBX2 (Hsa)
- Bre1 (Bre1): implicated, CEA (P{TRiP.JF01309}unspecified) PMID:28084990; CEA (P{TRiP.GL00368}unspecified) PMID:28084990
- Ca-alpha1D (Ca[2+]-channel protein alpha[[1]] subunit D): implicated via orthology, IEA based on cacna1db (Dre)
- CG10621 (uncharacterized protein): implicated via orthology, IEA based on BHMT2 (Hsa)
- CG1943 (uncharacterized protein): implicated, CEA (P{GD9682}unspecified) PMID:33006316
- CG32305 (uncharacterized protein): implicated via orthology, IEA based on adcy2a (Dre)
- CG3328 (uncharacterized protein): implicated via orthology, IEA based on MYRF (Hsa)
- CG5103 (uncharacterized protein): implicated via orthology, IEA based on TKT (Hsa)
- CG7560 (uncharacterized protein): implicated via orthology, IEA based on MTHFR (Hsa)
- CG7656 (uncharacterized protein): implicated via orthology, IEA based on CDC34 (Sce)
- CG8036 (uncharacterized protein): implicated via orthology, IEA based on TKT (Hsa)
- CG9014 (uncharacterized protein): implicated via orthology, IEA based on RNF41 (Hsa)
- Dpy-30L1 (Dpy-30-like 1): implicated, CEA (P{GD11928}unspecified) PMID:39417277; CEA (P{TRiP.HMS02343}unspecified) PMID:39417277
- Dscam1 (Down syndrome cell adhesion molecule 1): implicated, CEA (P{UAS-mDscam.G}unspecified|P{UAS-hCOL6A2.G}unspecified) PMID:22072978 | implicated via orthology, IEA based on Dscam (Mmu)
- Dscam2 (Down syndrome cell adhesion molecule 2): implicated via orthology, IEA based on Dscam (Mmu)
- Dscam3 (Down syndrome cell adhesion molecule 3): implicated via orthology, IEA based on Dscam (Mmu)
- Dscam4 (Down syndrome cell adhesion molecule 4): implicated via orthology, IEA based on Dscam (Mmu)
- elgi (early girl): implicated via orthology, IEA based on RNF41 (Hsa)
- exd (extradenticle): implicated via orthology, IEA based on PBX3 (Hsa)
- fabp (fatty acid binding protein): implicated via orthology, IEA based on fabp3 (Dre)
- FoxP (Forkhead box P): implicated via orthology, IEA based on FOXP1 (Hsa)
- Gmap (Golgi microtubule-associated protein): implicated via orthology, IEA based on trip11 (Dre)
- Gnf1 (Germ line transcription factor 1): implicated via orthology, IEA based on RFC1 (Hsa)
- Gnptab (N-acetylglucosamine-1-phosphate transferase subunits alpha and beta): implicated via orthology, IEA based on gnptab (Dre)
- Gpxl (Glutathione peroxidase-like): implicated via orthology, IEA based on GPX3 (Hsa)
- GstT1 (Glutathione S transferase T1): implicated via orthology, IEA based on GSTT1 (Hsa)
- GstT2 (Glutathione S transferase T2): implicated via orthology, IEA based on GSTT1 (Hsa)
- GstT3 (Glutathione S transferase T3): implicated via orthology, IEA based on GSTT1 (Hsa)
- GstT4 (Glutathione S transferase T4): implicated via orthology, IEA based on GSTT1 (Hsa)
- Gug (Grunge): implicated via orthology, IEA based on RERE (Hsa)
- H15 (H15): implicated, CEA (H15<nmr-614>) PMID:19074289 | implicated via orthology, IEA based on TBX20 (Hsa) | marker via orthology, IEA based on TBX20 (Hsa)
- Hcf (Host cell factor): implicated, CEA (P{KK101927}unspecified) PMID:35853502; CEA (P{TRiP.GL01004}unspecified) PMID:35853502
- hts (hu li tai shao): implicated via orthology, IEA based on ADD1 (Hsa)
- Itpr (Inositol 1,4,5,-trisphosphate receptor): implicated via orthology, IEA based on itpr1b (Dre)
- kis (kismet): implicated, CEA (P{GD16331}unspecified) PMID:28084990; CEA (P{GD4510}unspecified) PMID:28084990
- Lam (Lamin): implicated via orthology, IEA based on LMNA (Hsa)
- LamC (Lamin C): implicated via orthology, IEA based on LMNA (Hsa)
- Lpt (Lost PHDs of trr): implicated, CEA (P{TRiP.JF02016}unspecified) PMID:35853502; CEA (Mi{MIC}Lpt<MI09585>) PMID:35853502
- mgl (Megalin): implicated, CEA (P{GD14539}unspecified) PMID:33006316
- Mhc (Myosin heavy chain): implicated via orthology, IEA based on MYH7 (Hsa)
- mid (midline): implicated, CEA (P{UAS-mid.RNAi}unspecified) PMID:19074289 | implicated via orthology, IEA based on TBX20 (Hsa) | marker via orthology, IEA based on TBX20 (Hsa)
- MnM (myomesin and myosin binding protein): implicated, CEA (P{GD8498}unspecified) PMID:33033063; CEA (P{TRiP.HMC06031}unspecified) PMID:33033063; CEA (TI{CRIMIC.TG4.1}MnM<CR01157-TG4.1>) PMID:33033063; 1 more
- Mnn1 (Menin 1): implicated, CEA (P{TRiP.JF01775}unspecified) PMID:39417277; CEA (P{TRiP.GL00018}unspecified) PMID:39417277
- Mrtf (Myocardin-related transcription factor): implicated via orthology, IEA based on Myocd (Rno)
- N (Notch): implicated via orthology, IEA based on NOTCH1 (Hsa)
- Naa15-16 (N(alpha)-acetyltransferase 15/16): implicated via orthology, IEA based on NAT1 (Sce)
- Nep3 (Neprilysin 3): implicated via orthology, IEA based on ECE1 (Hsa)
- Nepl12 (Neprilysin-like 12): implicated via orthology, IEA based on ECE1 (Hsa)
- Nepl14 (Neprilysin-like 14): implicated via orthology, IEA based on ECE1 (Hsa)
- Nepl5 (Neprilysin-like 5): implicated via orthology, IEA based on ECE1 (Hsa)
- Nepl7 (Neprilysin-like 7): implicated via orthology, IEA based on ECE1 (Hsa)
- NFAT (NFAT nuclear factor): implicated via orthology, IEA based on NFATC1 (Hsa)
- nonA (no on or off transient A): implicated via orthology, IEA based on NONO (Hsa)
- nonA-l (nonA-like): implicated via orthology, IEA based on NONO (Hsa)
- org-1 (optomotor-blind-related-gene-1): implicated via orthology, IEA based on TBX1 (Hsa)
- pad (poils au dos): implicated via orthology, IEA based on SP4 (Hsa)
- Pdss2 (Decaprenyl diphosphate synthase subunit 2): implicated, CEA (P{KK102450}unspecified) PMID:31625562; CEA (P{GD7029}unspecified) PMID:31625562
- PKD (Protein Kinase D): implicated via orthology, IEA based on PRKD1 (Hsa)
- Plc21C (Phospholipase C at 21C): implicated via orthology, IEA based on plcb2 (Dre)
- PlexB (Plexin B): implicated via orthology, IEA based on PLXND1 (Hsa)
- pnr (pannier): marker via orthology, IEA based on Gata4 (Rno) | implicated via orthology, IEA based on GATA4 (Hsa), GATA5 (Hsa), GATA6 (Hsa)
- Ptip (PAX transcription activation domain interacting protein): implicated, CEA (P{TRiP.HM04051}unspecified) PMID:39417277; CEA (P{TRiP.GL00167}unspecified) PMID:39417277
- Rbbp5 (Retinoblastoma binding protein 5): implicated, CEA (P{KK102877}unspecified) PMID:39417277; CEA (P{TRiP.HMJ02113}unspecified) PMID:39417277
- Rbfox1 (RNA-binding Fox protein 1): implicated via orthology, IEA based on RBFOX2 (Hsa)
- RpL13 (Ribosomal protein L13): implicated, CEA (P{KK108033}unspecified) PMID:31625562
- RpL14 (Ribosomal protein L14): implicated, CEA (P{KK109141}unspecified) PMID:34906219
- Rpn8 (Regulatory particle non-ATPase 8): implicated, CEA (P{KK101319}unspecified) PMID:34906219
- RpS24 (Ribosomal protein S24): implicated, CEA (P{KK108892}unspecified) PMID:34906219
- Sap130 (Sin3A-associated protein 130): implicated via orthology, IEA based on Sap130 (Mmu)
- scny (scrawny): implicated, CEA (P{TRiP.HMS02044}unspecified) PMID:28084990
- Ser (Serrate): implicated via orthology, IEA based on JAG1 (Hsa)
- Smox (Smad on X): implicated via orthology, IEA based on SMAD2 (Hsa)
- Smyd4-1 (SET and MYND domain containing, class 4, member 1): implicated via orthology, IEA based on smyd4 (Dre)
- Smyd4-3 (SET and MYND domain containing, class 4, member 3): implicated via orthology, IEA based on smyd4 (Dre)
- Smyd4-4 (SET and MYND domain containing, class 4, member 4): implicated via orthology, IEA based on smyd4 (Dre)
- Son (Son RNA binding protein): implicated, CEA (P{KK102147}unspecified) PMID:31625562
- sona (sol narae): implicated via orthology, IEA based on ADAMTS19 (Hsa)
- Spps (Sp1-like factor for pairing sensitive-silencing): implicated via orthology, IEA based on SP4 (Hsa)
- svp (seven up): implicated via orthology, IEA based on NR2F2 (Hsa)
- tin (tinman): implicated, CEA (tin<EC40>|tin<R321N>) PMID:37691628; CEA (tin<R321N>) PMID:37691628; CEA (tin<346>|P{GD12341}unspecified) PMID:33006316 | implicated via orthology, IEA based on Nkx2-5 (Mmu)
- tld (tolloid): implicated via orthology, IEA based on TLL1 (Hsa)
- tok (tolkin): implicated via orthology, IEA based on TLL1 (Hsa)
- trol (terribly reduced optic lobes): implicated, CEA (tin<346>|P{GD12341}unspecified) PMID:33006316
- trr (trithorax-related): implicated, CEA (trr<C2375X>) PMID:35853502; CEA (P{TRiP.HMS01019}unspecified) PMID:35853502; CEA (trr<K662X>) PMID:35853502
- trx (trithorax): implicated, CEA (P{TRiP.JF01557}unspecified) PMID:28084990; CEA (P{TRiP.HMS00580}unspecified) PMID:28084990
- tup (tailup): implicated via orthology, IEA based on ISL1 (Hsa)
- Ubc6 (Ubiquitin conjugating enzyme 6): implicated, CEA (P{TRiP.HMS02466}unspecified) PMID:28084990; CEA (P{TRiP.GL00405}unspecified) PMID:28084990
- unc-104 (uncoordinated-104): implicated, CEA (P{UAS-mKif1A.myc}unspecified) PMID:32498427 | implicated via orthology, IEA based on Kif1a (Mmu)
- usp (ultraspiracle): implicated via orthology, IEA based on Rxra (Mmu)
- vtd (verthandi): implicated via orthology, IEA based on rad21a (Dre)
- Wdr82 (WD repeat domain 82): implicated, CEA (P{GD9340}unspecified) PMID:39417277; CEA (P{TRiP.HMS00718}unspecified) PMID:39417277
- wds (will die slowly): implicated, CEA (P{TRiP.HMS00746}unspecified) PMID:39417277; CEA (P{TRiP.HMJ22657}unspecified) PMID:28084990; CEA (P{TRiP.HMS00746}unspecified) PMID:28084990; 1 more

Further genes annotated to more specific terms (213):
14-3-3epsilon, Acer, Act42A, Act57B, Act5C, Act79B, Act87E, Act88F, Actn, Alg10, alpha-Cat, Ance, Ank, Ank2, AP-1-2beta, arm, Arp53D, atk, babo, BicC, btv, bves, Cam, Cbl, Cc2d2a,
CCDC151, Ccdc39, Ccn, Cdc45, cDIP, Cdk12, Cep290, CG10064, CG10859, CG10958, CG11449, CG13744, CG14073, CG14694, CG14882, CG1571, CG15818, CG15923, CG17036, CG18095, CG31268, CG3339, CG3808, CG3860, CG42319,
CG42346, CG43797, CG4887, CG4896, CG6574, CG7352, CG7568, CG7766, CG8202, CG9313, CG9951, Chchd3, cher, conv, cos, COX5A, Creld, Crk, CRMP, csw, dally, Dark, Dcr-1, Dhc1, Dhc93AB,
Dim1, Dnaaf3, Dnai2, dom, dpp, dsh, Dsor1, Dyb, Eip75B, Eip78C, enok, Eph, Es2, esn, Fkbp12, flw, frtz, Fur2, G9a, GlcAT-I, gudu, ham, Hand, Hey, hh,
Hira, HLH54F, Hr96, hth, Hyls1, Irk1, Irk2, jumu, KCNQ, kl-3, kto, l(2)gd1, lectin-21Cb, lectin-22C, Lztr1, mav, mbc, MED15, Megf8, Mi-2, mib1, Mks1, Mmp2, mRpL15, mRpL40,
mt:ATPase6, mus81, mute, Ndf, nec, Nepl19, Nf1, nompB, opa, ORMDL, Oseg2, p120ctn, para, pasha, ph-d, ph-p, Pi4KIIIalpha, PIG-L, pk, Pld, pug, put, Pvr, Qsox1, Qsox2,
Qsox3, Qsox4, Raf, Ras64B, Ras85D, RasGAP1, RecQ4, Rfx, RhoGAP102A, Ric, rl, RyR, salm, salr, SCaMC, sea, sei, sfl, shg, SIDL, skd, slgA, sli, SNF4Agamma, Snoo,
sog, Sos, Sox15, Spn27A, Spn28B, Spn28Da, Spn28Db, Spn28Dc, Spn28F, Spn31A, Spn38F, Spn42Dd, Spn43Aa, Spn47C, Spn53F, Spn55B, Spn88Ea, Spn88Eb, Spred, sta, Strump, Sur-8, Syn1, Tak1, Takl1,
Tango2, Taz, TfAP-2, Timp, tkv, Tmem43, Trxr1, Trxr2, Ufd1, ush, wit, Zasp52, zip
